Organism: Homo sapiens
Source: Probes & Drugs

Targets (5):
- EPHB2 (EPH receptor B2): inhibitor
- PRKD2 (protein kinase D2): biochemical pActivity 5.2
- MAPK1 (mitogen-activated protein kinase 1): inhibitor; covalent; biochemical pActivity 9.52; cellular pActivity 6.45
- TAOK1 (TAO kinase 1): biochemical pActivity 6.41
- MAPK3 (mitogen-activated protein kinase 3): inhibitor; biochemical pActivity 9.52; drug target

Compound: ulixertinib
